microRNA set: NONHSAG050525
Species: Homo sapiens
Database: miEAA, NPInter precursor

microRNAs (3):
hsa-mir-206, hsa-mir-222, hsa-mir-320a
